protein asparagine deamidase activity
Danio rerio, Gene Ontology annotations

Catalysis of the reaction: L-asparaginyl-[protein] + H2O = L-aspartyl-[protein] + NH4+.

Identifier: GO:0160260
Parent terms: is a hydrolase activity, acting on carbon-nitrogen (but not peptide) bonds, in linear amides; is a catalytic activity, acting on a protein
Child terms with annotated genes: protein-N-terminal asparagine amidohydrolase activity (2); histone H1 asparagine deamidase activity (1)
Aspect: molecular function
Evidence codes: IEA electronic annotation; ISS sequence or structural similarity

Genes annotated directly (1):
- ctps1a (CTP synthase 1a): enables, ISS; IEA

Further genes annotated to more specific terms (2):
- ntan1 (N-terminal asparagine amidase)
- ntaq1 (N-terminal glutamine amidase 1)
